Organism: Canis lupus familiaris
Source: Gene Ontology annotations
Aspect: biological process
Evidence codes: IBA biological aspect of ancestor; IEA electronic annotation

Genes annotated directly (2):
- ISY1 (ISY1 spliceosome associated protein): involved in, IEA; IBA
- PRPF18 (pre-mRNA processing factor 18): involved in, IEA

GO term: generation of catalytic spliceosome for second transesterification step
Conformational rearrangement of the spliceosomal complex containing the RNA products from the 1st step of splicing to form the catalytic site for the second step of splicing.
Identifier: GO:0000350
Synonyms: formation of catalytic spliceosome for second transesterification step
Parent terms: is a protein-RNA complex assembly; part of spliceosomal conformational changes to generate catalytic conformation
